# Hypoinsulinaemia (Disorder)

Organism: Homo sapiens
Source: Harmonizome dataset DisGeNET Gene-Disease Associations
Set type: disease
Association: gene-disease associations curated from genetic association studies
Measurement: genetic association by data aggregation from genome-wide association and other genetic association studies

Genes (36):
- AKT1 (AKT serine/threonine kinase 1)
- GCK (glucokinase)
- IL1B (interleukin 1 beta)
- NR0B2 (nuclear receptor subfamily 0 group B member 2)
- KCNH6 (potassium voltage-gated channel subfamily H member 6)
- KLF11 (KLF transcription factor 11)
- STAT6 (signal transducer and activator of transcription 6)
- NEUROD1 (neuronal differentiation 1)
- PDX1 (pancreatic and duodenal homeobox 1)
- SLC2A2 (solute carrier family 2 member 2)
- BLK (BLK proto-oncogene, Src family tyrosine kinase)
- KCNJ5 (potassium inwardly rectifying channel subfamily J member 5)
- PTK2B (protein tyrosine kinase 2 beta)
- APPL1 (adaptor protein, phosphotyrosine interacting with PH domain and leucine zipper 1)
- HNF4A (hepatocyte nuclear factor 4 alpha)
- HNF1A (HNF1 homeobox A)
- CNBP (CCHC-type zinc finger nucleic acid binding protein)
- KCNJ11 (potassium inwardly rectifying channel subfamily J member 11)
- SREBF1 (sterol regulatory element binding transcription factor 1)
- FGF21 (fibroblast growth factor 21)
- ESRRA (estrogen related receptor alpha)
- ATG7 (autophagy related 7)
- CEL (carboxyl ester lipase)
- ABCC8 (ATP binding cassette subfamily C member 8)
- ABCA1 (ATP binding cassette subfamily A member 1)
- INS (insulin)
- RPS6KB1 (ribosomal protein S6 kinase B1)
- CASR (calcium sensing receptor)
- PTEN (phosphatase and tensin homolog)
- PAX4 (paired box 4)
- BMAL1 (basic helix-loop-helix ARNT like 1)
- G6PC1 (glucose-6-phosphatase catalytic subunit 1)
- NAB2 (NGFI-A binding protein 2)
- PBX1 (PBX homeobox 1)
- RNF125 (ring finger protein 125)
- KCNJ3 (potassium inwardly rectifying channel subfamily J member 3)

Link: https://www.disgenet.org/browser/0/1/0/C2748055
